# positive regulation of aggrephagy

Organism: Mus musculus
Source: miEAA, miRPathDB GO Biological process mature

microRNAs (1):
mmu-miR-16-5p
